Organism: Homo sapiens
Source: DGIdb

Targets (4):
- GRIA1 (glutamate ionotropic receptor AMPA type subunit 1): positive modulator; ChEMBL
- GRIA3 (glutamate ionotropic receptor AMPA type subunit 3): positive modulator; ChEMBL
- GRIA2 (glutamate ionotropic receptor AMPA type subunit 2): positive modulator; ChEMBL
- GRIA4 (glutamate ionotropic receptor AMPA type subunit 4): positive modulator; ChEMBL

Compound: CX1739
